Disease: Pulmonary Arterial Hypertension
Species: Homo sapiens
Database: Comparative Toxicogenomics Database
Identifier: MESH:D000081029

Marker or mechanism genes (6):
- AHR (aryl hydrocarbon receptor): PMID 33836606
- BMPR2 (bone morphogenetic protein receptor type 2): PMID 28415675
- CDK1 (cyclin dependent kinase 1): PMID 41576688
- IGF1 (insulin like growth factor 1): PMID 41576688
- TPX2 (TPX2 microtubule nucleation factor): PMID 41576688
- VCAM1 (vascular cell adhesion molecule 1): PMID 41576688
